Organism: Homo sapiens
Source: Harmonizome dataset GO Biological Process Annotations 2023
Set type: biological process
Association: gene-biological process associations from curated gene annotations
Measurement: association by literature curation

Genes (22):
- ADM (adrenomedullin)
- ADM2 (adrenomedullin 2)
- ADM5 (adrenomedullin 5 (putative))
- ADRA1D (adrenoceptor alpha 1D)
- APELA (apelin receptor early endogenous ligand)
- APLN (apelin)
- ATP1A2 (ATPase Na+/K+ transporting subunit alpha 2)
- ATP2A2 (ATPase sarcoplasmic/endoplasmic reticulum Ca2+ transporting 2)
- CHGA (chromogranin A)
- EDN1 (endothelin 1)
- EDN2 (endothelin 2)
- EDN3 (endothelin 3)
- GSK3A (glycogen synthase kinase 3 alpha)
- HRC (histidine rich calcium binding protein)
- KCNQ1 (potassium voltage-gated channel subfamily Q member 1)
- NKX2-5 (NK2 homeobox 5)
- NPPA (natriuretic peptide A)
- RGS2 (regulator of G protein signaling 2)
- RYR2 (ryanodine receptor 2)
- SCN3B (sodium voltage-gated channel beta subunit 3)
- TGFB2 (transforming growth factor beta 2)
- TRPM4 (transient receptor potential cation channel subfamily M member 4)

Gene set: positive regulation of heart contraction
Any process that activates or increases the frequency, rate or extent of heart contraction. (Gene Ontology, GO_0045823)
Link: http://amigo.geneontology.org/amigo/term/GO_0045823
